submandibular gland epithelium
Mus musculus, Alliance of Genome Resources curated wild-type expression

Identifier: EMAPA:18813
Parent terms: is a salivary gland epithelium; part of submandibular gland
Aspect: anatomical structure

Genes expressed here (42):
- Acta2 (actin alpha 2, smooth muscle, aorta): (TS26, immunohistochemistry) PMID:15740708; (TS28, immunohistochemistry) PMID:39217171; 4 more
- Alcam (activated leukocyte cell adhesion molecule): (TS24, RNA in situ) PMID:12799069
- Aqp11 (aquaporin 11): (TS26, RNA in situ) PMID:20156259; (TS24, RNA in situ) PMID:20156259
- Aqp5 (aquaporin 5): (TS24, immunohistochemistry) PMID:21203896; (TS24, immunohistochemistry) PMID:23789091; 3 more
- Arnt2 (aryl hydrocarbon receptor nuclear translocator 2): (TS25, RNA in situ) PMID:12502753
- Atp1a1 (ATPase, Na+/K+ transporting, alpha 1 polypeptide): (TS24, immunohistochemistry) PMID:23789091; (TS26, immunohistochemistry) PMID:23789091
- Cdh1 (cadherin 1): (TS24, immunohistochemistry) PMID:23789091; (TS24, immunohistochemistry) PMID:25403566; 6 more
- Cdk11b (cyclin dependent kinase 11B): (TS26, RNA in situ) PMID:2069872; (TS24, RNA in situ) PMID:2069872; 2 more
- Col1a2 (collagen, type I, alpha 2): (TS24, immunohistochemistry) PMID:9382709
- Col3a1 (collagen, type III, alpha 1): (TS24, immunohistochemistry) PMID:9382709
- Egfr (epidermal growth factor receptor): (TS24, immunohistochemistry) PMID:9389768; (TS25, immunohistochemistry) PMID:9389768
- Epcam (epithelial cell adhesion molecule): (TS24, immunohistochemistry) PMID:33305192; (TS28, immunohistochemistry) PMID:33305192; 1 more
- Ercc3 (excision repair cross-complementing rodent repair deficiency, complementation group 3): (TS24, RNA in situ) PMID:23239958
- Evc2 (EvC ciliary complex subunit 2): (TS24, RNA in situ) PMID:23239958
- Fn1 (fibronectin 1): (TS24, immunohistochemistry) PMID:9382709
- Foxi2 (forkhead box I2): (TS26, RNA in situ) PMID:16289364
- Irf6 (interferon regulatory factor 6): (TS24, RNA in situ) PMID:23239958
- Itga6 (integrin alpha 6): (TS25, immunohistochemistry) PMID:8409377
- Kit (Kit proto-oncogene receptor tyrosine kinase): (TS26, immunohistochemistry) PMID:23789091; (TS24, immunohistochemistry) PMID:23789091
- Krt13 (keratin 13): (TS27, immunohistochemistry) PMID:29181608; (TS28, immunohistochemistry) PMID:29181608
- Krt14 (keratin 14): (TS24, immunohistochemistry) PMID:33305192; (TS28, immunohistochemistry) PMID:39217171; 1 more
- Krt18 (keratin 18): (TS28, immunohistochemistry) PMID:29181608; (TS27, immunohistochemistry) PMID:29181608
- Krt4 (keratin 4): (TS28, immunohistochemistry) PMID:29181608; (TS27, immunohistochemistry) PMID:29181608
- Krt5 (keratin 5): (TS26, immunohistochemistry) PMID:23789091; (TS28, immunohistochemistry) PMID:29181608; 3 more
- Krt8 (keratin 8): (TS27, immunohistochemistry) PMID:29181608; (TS28, immunohistochemistry) PMID:29181608
- Lamb1 (laminin B1): (TS24, immunohistochemistry) PMID:9382709
- Lamc1 (laminin, gamma 1): (TS24, immunohistochemistry) PMID:9382709
- Map2k1 (mitogen-activated protein kinase kinase 1): (TS24, RNA in situ) PMID:23239958
- Mdk (midkine): (TS24, immunohistochemistry) PMID:41732276
- Mki67 (antigen identified by monoclonal antibody Ki 67): (TS27, immunohistochemistry) PMID:29181608; (TS28, immunohistochemistry) PMID:29181608
- Nfkbia (nuclear factor of kappa light polypeptide gene enhancer in B cells inhibitor, alpha): (TS24, RNA in situ) PMID:23239958
- Pbx3 (pre B cell leukemia homeobox 3): (TS24, RNA in situ) PMID:16434237
- Pcdh1 (protocadherin 1): (TS25, RNA in situ) PMID:18729229
- Prol1 (proline rich, lacrimal 1): (TS28, immunohistochemistry) PMID:33305192; (TS25, immunohistochemistry) PMID:9651522; 2 more
- Runx1 (runt related transcription factor 1): (TS25, knock-in reporter) PMID:23532528
- Sell (selectin, lymphocyte): (TS26, immunohistochemistry) PMID:11389866
- Smgc (submandibular gland protein C): (TS26, immunohistochemistry) PMID:25403566
- Tgm2 (transglutaminase 2, C polypeptide): (TS24, RNA in situ) PMID:15740708; (TS25, RNA in situ) PMID:15740708; 4 more
- Tjp1 (tight junction protein 1): (TS26, immunohistochemistry) PMID:25403566; (TS24, immunohistochemistry) PMID:20003423; 1 more
- Vsnl1 (visinin-like 1): (TS25, immunohistochemistry) PMID:22138150
- Wnt9b (WNT family member 9B): (TS24, RNA in situ) PMID:12573259
- Xbp1 (X-box binding protein 1): (TS24, RNA in situ) PMID:7693055
